Relations of Homo sapiens CCNYL1 in MSigDB transcription factor motif sets, through Pathway Commons

CCNYL1 has its expression controlled by ARNT; LMO2; MAX; MYC; PAX4; TCF3; ZIC1.